Organism: Homo sapiens
Source: Harmonizome dataset DISEASES Text-mining Gene-Disease Association Evidence Scores
Set type: disease
Association: gene-disease associations from automated text-mining of biomedical literature
Measurement: association by text-mining

Genes (1085):
MYCN NUMBL ENO2 NGF TH CASP3 ALK TP53 CD177 VIP KNG1 SYP AKT1 CASP8 BAX DDX1 NTS ADCY2 NCAM1 BDNF PHOX2B DBH NGFR MYC MDM2
NTRK1 GNA15 GNS EPHB6 CHAT SLC6A2 GNA11 PSENEN ASCL1 PRNP CHGA SST OPRM1 CASZ1 C1QBP CD99 BIRC5 NPY MAP2 RET IL2 JUN ACHE GAP43 CD34
FTL FTH1 SCN2A PRAF2 EWSR1 BACC1 HRAS HTR3A CASP9 ST8SIA4 CD44 CREB1 TNFSF10 NTRK2 PARP1 BCL2L1 ANXA5 CAMTA1 POMC IGF1 TRIM16 RASSF1 ID2 IGF2 CDKN1A
PDYN NF1 NFIC NFIX CHRNA4 FOS HDAC9 CCND1 B3GAT1 SRC ODC1 ABCB1 EFNB3 RNF26 MAPT CALM3 CALM2 CAST MTOR CALM1 PSEN1 SOD2 FGF19 ELAVL4 DLK1
UBE4B NME1 DDC DYRK1A TOP1 MAPK8 MDK FOXR1 LMO3 P2RY2 FLI1 IGF1R PENK L1CAM DRGX FN1 CNTN5 B4GALNT1 POU4F2 CDKN2A ZMYND10 HSPA4 ABCC3 BCL2 OPRL1
FAAH DFFA REST KIF1B ADCY4 HLA-B VEGFA GAPDH ST8SIA1 MAP4 DCX CEND1 TAC1 FAM163A ST8SIA6 LMO1 GFAP SKP1 CDK1 ADCY7 BACE1 C2CD2L GRPR JAG2 MCRIP2
GDNF MYBL2 CDK11A GSK3B SSTR2 CD9 PNOC CACYBP PTEN DIABLO CHPF HPRT1 NPR1 GUCY2C NHLH2 CD81 APP LPAR1 HIF1A ADCY1 BCL9L KIF1A CSF2 ADCY3 MARCKS
DUSP26 GRP ENO1 STMN2 MMP2 DNTT HMOX1 BNIP2 STAT3 ADAM10 CNTF ADCY10 AURKA BCL2L11 STON2 PTER NBAS PROM1 RABAC1 DHRS3 BECN1 SHC1 MAP1B CAT HOXD4
CASP2 BARD1 MYCL STX18 ADCY9 HOXC9 JUND IGHV3-30 CDK5 NES FGF2 ADCY6 EFNB2 ADCY5 PEX14 DDIT3 HSP90AA1 ST8SIA2 PAX3 KDM1A NRCAM MAOA PHOX2A RAB15 LZIC
NTF3 MMP9 SYN1 EGR1 EXTL1 DES CHGB TP73 ARID3B DNAH8 AVP NGB ABCC1 XIAP NBL1 NOTCH1 KRAS SKP2 RRP1 CENATAC RETREG3 ZCCHC8 VMA22 ABTB3 ZW10
POLE2 SMUG1 NEFH FANCL H3-7 HOXD8 ADCY8 ADCYAP1 BMI1 MTHFS NTF4 PREP H3-3B H3-3A EVI5 CASP10 PTPN11 DPYSL3 PAX7 MAOB RARS1 SLC35E2A KLHL29 CACNA1I NME2
KLF14 WDR35 C2CD2 TAF13 ASB5 ASB11 GPRIN1 CDK4 SSR2 MME CLMN JPT2 HOXD1 ADRA2B MAGEA3 MEIS1 MIR17 CCNB1 TNF GLB1 GLI1 PHLDB1 UQCRQ FBXO6 CYP26A1
PTPA DYNC1LI1 NEUROD6 GPX1 MAX LIN28B RARB EMP3 TYRO3 CDK2 ANPEP WSB1 PIK3CD UGCG ATRX THY1 NRAS UGT8 MYOG HOXC6 HSPA8 MAPK3 ENTPD2 CRABP2 EML4
CDC42 TUBA1A TSN ARID3C NDUFB11 SERPINE2 OAZ2 TRAPPC3 CDKN1B RASSF5 LRRN1 ZNF423 MFRP KDR NEU4 EGFR MXI1 PCNA SP1 NEU3 NFKBIA POU4F1 ADM GPX5 FASLG
NPS GPX4 AHCY FLT1 SLC44A1 TAF12 GAL MADD CNR1 NAGK MAP2K1 CHAF1A SUCLG2 TIMP2 CXCL12 BCHE PHF1 KIDINS220 RNF207 DKK3 DDX47 ANKFY1 GRB2 NEFM ERBB2
PCYT1B CD4 PSMC6 GTF2F2 ASZ1 RBSN SCG2 PLA2G1B GJD3 RBFOX3 CARD17P HDAC2 NRSN2 PTPRD B2M PNPLA6 COQ5 RIC8B ACTR10 BIN1 ELAVL2 NME1-NME2 OXCT1 LRP10 SSR1
PKM TNFSF9 TACC3 UBE2K HMGA1 RAC3 SMPD2 INSR NRGN PFDN1 ZNF174 AIFM1 NAV2 CNPY2 TMSB15A RAB13 RTN3 ZBTB14 UBE4A SNX12 RAC1 CHEK1 RB1 PCDH11X SHF
TXN PCDHB1 TCF4 HPCAL4 MXD1 NCOA7 SPTAN1 SDHAF1 CRH SIRT1 HSD17B12 SHC3 MIR184 STMN1 DECR1 HDAC8 PVR BBC3 CPEB2 ACSS3 TOP2B RTN4R TMPRSS5 NRF1 SDHB
MAPK14 SCTR WEE1 RGS19 HK2 ALDH1L2 CNN1 HAND2 NEDD1 ZWILCH CDK6 HLA-A METAP2 SMCO4 HPCAL1 AMD1 CDKN2B HNRNPK LPAR3 GPC3 PLK1 AZIN1 CAMK2G HACE1 HINFP
DDX4 CASP6 TRPC7 DCC CDK9 NECTIN1 PKLR IGKV1-17 AFP CALCA DUSP12 TF ALB DNMT3B UBAP2L TMEM25 RHD GSKIP CEP63 UQCR10 SLC25A51 CLDN24 PXN NDRG1 GSTA3
GSTA2 HSF1 P2RY6 FRYL ISL1 GSTA4 TACR1 IFNA1 ARCN1 CHRM3 TTL POU2F2 GRK3 NPM1 ADRA2C XRCC6 GSTA1 STIP1 GDPD5 ZNF708 ZNF138 TERT URGCP PSEN2 GMFB
APBA3 PIP4K2B ABCC4 PPARG DNM2 RSRC2 ST8SIA3 CENPE QSOX2 HDAC6 ZBTB35 PCBP3 GCLC MAGEA1 MYOD1 RNF13 GMEB1 KCNC1 ACTG1 ITGB1 LTK HDAC1 TP53INP2 CEP162 PTN
GNAZ CLSTN1 ZHX2 NOL3 TGM2 NTN1 PPP3R1 CDCA7L ELAVL3 DAPK1 MTDH CD226 BIRC2 TGFB1 SMC6 BRAF HTR1A ACTB IFNB1 DEPP1 CUL9 CRYZ SPARC GALNT9 RNASE1
ID1 APLP1 CCM2 INS DUSP5 ITGA2 EGR4 HNRNPF NPFF MAP3K5 DYNLL1 CDH2 PCDH11Y IGFBP6 NEDD4 CD86 ADCYAP1R1 S100A6 CRADD DRAP1 PDCL2 ANK2 CALR PTGDS CADM1
STMN4 CUL7 APAF1 NPPA ALPG CD276 ALPP ALPL IGFBP2 MTMR7 AATF NBR1 TFE3 PTGS2 CSN1S1 MYB SOX2 GAGE12I VAV1 DRD4 MNX1 H2AX LACTB2 KCNA2 EFNA2
FADD OXCT2 GRK2 CTNNBIP1 TMEM100 MAG CXCR4 MCM7 VEGFC IGSF11 NRTN KLF4 DISP2 MGAM INSM1 HLA-C ABCG4 CASP4 P2RX7 ECEL1 MCF2 WNT5A NECTIN3 HLA-G IL1B
CHRNA3 NEFL RBP7 MN1 SKA3 CHD3 PHB1 UBE2S DRD2 HSP90B1 ZNF148 ZNF132 SLAMF6 SCG3 HOXD3 IGFBP5 NPDC1 PLEKHG3 RGS5 NANOG AARSD1 DCLK1 PARK7 CYC1 WAC
ACY3 SEBOX HMGN3 NKAIN2 ATG7 COX7C B4GALNT3 CD80 INA TRAPPC4 GDAP1L1 HNRNPR NQO2 APLP2 MAPRE3 SHH CSF3 KIF3C SNRNP200 RRM2 BTG2 FGF1 DISP3 TRPV1 RTN1
HSPA13 KCNH2 RACK1 SLC8A3 KLF9 DSCC1 PIAS2 GABARAPL2 ENPEP HTT CERK NQO1 TFRC CD19 TGM1 COL18A1 PPM1D MET GPX7 ID3 PTPRC LIMK2 TMSB10 DDX6 DRG2
ATM HSF4 RASGEF1B WT1 GJA5 RAPGEF6 CORO1B CORT ATF3 HDAC10 KLF10 NR4A3 KCNQ3 LDB3 KIF13B GREM1 INPP5K TTF1 APOE PLPP1 ICAM1 GAS7 MAP3K13 ALG13 YY1
EAPP EPAS1 SRSF1 FUT4 HK1 CELF2 POLN RPL37A CNGA2 DMAP1 EIF4B PLCG1 TMTC1 MCL1 HOXC8 MIPOL1 OPN5 DKK2 MIR93 STC2 PLG EIF2AK3 LGALS1 ERBB4 ABCG2
PTCH1 PDC CTNNB1 SLC18A2 ESR1 SCN8A KLK1 VSNL1 RAB3IP RBMS3 CTSB HOXD9 MECOM TNKS CX3CL1 USP24 FOXO3 ASIC2 ASB9 AURKB INSRR ANXA7 CTSL GALP NOA1
MTMR9 SRSF10 PANX1 CRMP1 ASXL3 GALNT13 KHSRP PLEK ERBB3 FAM162A DHCR24 RPS25 DUT TUBB4B DOCK6 H4C3 H4C2 H4C1 H4C6 H4C5 H4C4 H4C12 H4C11 H4C9 H4C8
PAX2 H4C15 GATA2 H4C14 CHST14 ZBTB17 GREM2 H4C13 KLHL1 CDKN2D CYTL1 H4C16 FYN TNFRSF9 DPYS CARS1 GRM8 OAZ1 ARPC5L TMOD2 HSPB1 CDC25C ARID4A ZNF133 UCP3
CCNT1 TIMP3 EIF2AK2 FOSB CAV1 CASP7 SMC2 SQSTM1 CNTN3 VDAC1 FAXDC2 RHOT2 RTN4 FOXA1 KEAP1 RPS6KB1 LMO4 ADA SP3 PPP1R1A GUK1 ATG5 ATP8A1 NCSTN HOXD10
CYP46A1 BPTF TRPM2 ACSS2 SLC2A1 LGALS3 MB DKK1 TYR GRK6 DVL1 TWIST1 CHD4 PIDD1 MRPS22 GSR ETV4 PGLS NT5E PGAM1 MGAT5B CANT1 LMTK1 ARL15 PNMT
CALB1 CNTN6 ZBTB38 PPY KLRK1 MIF TPM4 ERAS ARPC5 BIRC6 SLC31A1 VEGFB KCNH3 B3GNT3 ENOX1 EPB41L2 ADM2 SYNJ2BP MCM10 HHAT AJAP1 TSPO LAMTOR2 KMT2A SIRT2
PDGFRA GJA1 TENM1 PTPN12 EPOR CALB2 GRIN2D SLC12A5 CELA2A GPR18 NBPF10 NFE2L2 DVL3 LGALS3BP GSTP1 RASSF2 SDC2 MAP3K12 NHERF4 BMP2 ACP3 UPB1 IGFBP3 PAPSS1 NAB2
GFI1 BDP1 GAGE1 ANTXR1 BIRC7 SNX27 CTH ALCAM PAFAH1B2 ADAM17 NDN PGK1 GALR1 RANBP9 NNAT CAPZA1 CBL RNASEH2A GALR2 ZAR1 BNIP1 KIF13A CNNM2 ELOA GRIK4
MPRIP BDH2 DUSP14 NT5C1A BMP7 HCN2 LST1 TRDMT1 B4GALT2 LYAR NIN RASSF7 CS GJD2 APH1A RAB6A IL6 PRKN BIRC8 LCMT1 TAOK1 THRSP KCNQ2 NF2 THBS1
DISP1 NOTO FABP7 MAP3K10 PRIMA1 RNPEP NMT1 SCRT1 SIN3B MAF LAPTM5 DAP PRLH RGN FLII BACH1 SERPINB3 CD6 CDC20 CYLD PTK2B CELF1 GALR3 LYPD1 COPA
KRT20 CXCR5 SKI CLDN1 WASF3 ENO3 PTGER4 CLDN7 GDF6 TAGLN NLRC4 E2F3 PDXK NRDC EIF6 FRS2 OSCAR RUNX3 HLA-DOB DHH MIB1 ELP1 SI ADGRV1 FGF8
MLANA KRT1 SULT2B1 COIL RECK KRT5 UTS2 CD82 FGFR1 MKI67 BMPR1A TOP3A CENPV GLI2 RBP3 HTRA1 PER3 HCRT GLI3 CD58 CXCL13 MAEA LATS1 SDHC CTSA
DCXR PDLIM7 EDNRB MGMT PGRMC1 RFK RBP2 SERPINA6 GALNT15 VBP1

Set: autonomic nervous system neoplasm
A peripheral nervous system neoplasm that is located_in the autonomic nervous system. (Human Disease Ontology, DOID_2621)
